Organism: Homo sapiens
Source: Enrichr library Rummagene signatures
Set type: gene sets mined from supplementary tables of open-access papers
Resource: https://rummagene.com/

Labelled up (75):
- AMPD3 (adenosine monophosphate deaminase 3)
- ABLIM1 (actin binding LIM protein 1)
- PSRC1 (proline and serine rich coiled-coil 1)
- LIMS2 (LIM zinc finger domain containing 2)
- ERG (ETS transcription factor ERG)
- PDGFC (platelet derived growth factor C)
- CEACAM7 (CEA cell adhesion molecule 7)
- DCPH1 (damage control phosphatase 1)
- BTG3 (BTG anti-proliferation factor 3)
- HJURP (Holliday junction recognition protein)
- DSCC1 (DNA replication and sister chromatid cohesion 1)
- DDT (D-dopachrome tautomerase)
- BLVRB (biliverdin reductase B)
- ALDH9A1 (aldehyde dehydrogenase 9 family member A1)
- PSG8 (pregnancy specific beta-1-glycoprotein 8)
- FHOD3 (formin homology 2 domain containing 3)
- ABCA1 (ATP binding cassette subfamily A member 1)
- ESPL1 (extra spindle pole bodies like 1, separase)
- RAB15 (RAB15, member RAS oncogene family)
- IFI30 (IFI30 lysosomal thiol reductase)
- RRH (retinal pigment epithelium-derived rhodopsin homolog)
- NRN1 (neuritin 1)
- PRODH (proline dehydrogenase 1)
- HOMER2 (homer scaffold protein 2)
- MGP (matrix Gla protein)
- CCNF (cyclin F)
- TPD52 (tumor protein D52)
- PSG9 (pregnancy specific beta-1-glycoprotein 9)
- ADCY2 (adenylate cyclase 2)
- AURKA (aurora kinase A)
- EEF1A2 (eukaryotic translation elongation factor 1 alpha 2)
- MARCHF3 (membrane associated ring-CH-type finger 3)
- CEACAM5 (CEA cell adhesion molecule 5)
- PLAAT3 (phospholipase A and acyltransferase 3)
- DENND2D (DENN domain containing 2D)
- SPAG4 (sperm associated antigen 4)
- TXNRD3 (thioredoxin reductase 3)
- PROM1 (prominin 1)
- IGF1 (insulin like growth factor 1)
- KIF23 (kinesin family member 23)
- SERPINF1 (serpin family F member 1)
- CSRP2 (cysteine and glycine rich protein 2)
- ENTPD1 (ectonucleoside triphosphate diphosphohydrolase 1)
- GTSE1 (G2 and S-phase expressed 1)
- BNIP3 (BCL2 interacting protein 3)
- SERGEF (secretion regulating guanine nucleotide exchange factor)
- MAFF (MAF bZIP transcription factor F)
- KIF15 (kinesin family member 15)
- TTC3 (tetratricopeptide repeat domain 3)
- CXADR (CXADR cell adhesion molecule)
- PSG7 (pregnancy specific beta-1-glycoprotein 7)
- MICAL2 (microtubule associated monooxygenase, calponin and LIM domain containing 2)
- NIBAN1 (niban apoptosis regulator 1)
- CEACAM1 (CEA cell adhesion molecule 1)
- DDTL (D-dopachrome tautomerase like)
- SLC37A1 (solute carrier family 37 member 1)
- PLS1 (plastin 1)
- ZXDC (ZXD family zinc finger C)
- ALDOC (aldolase, fructose-bisphosphate C)
- KIF2C (kinesin family member 2C)
- CEACAM6 (CEA cell adhesion molecule 6)
- PSG4 (pregnancy specific beta-1-glycoprotein 4)
- PSG6 (pregnancy specific beta-1-glycoprotein 6)
- IGFBP3 (insulin like growth factor binding protein 3)
- UBE2C (ubiquitin conjugating enzyme E2 C)
- PSG3 (pregnancy specific beta-1-glycoprotein 3)
- TCN2 (transcobalamin 2)
- ANO2 (anoctamin 2)
- HMGCS1 (3-hydroxy-3-methylglutaryl-CoA synthase 1)
- RASGRP1 (RAS guanyl releasing protein 1)
- ABHD6 (abhydrolase domain containing 6, acylglycerol lipase)
- NUP210 (nucleoporin 210)
- ADM (adrenomedullin)
- TM6SF1 (transmembrane 6 superfamily member 1)
- PSG1 (pregnancy specific beta-1-glycoprotein 1)

Set: PMC3765139-1475-2867-13-78-S2.xls-All Details UP-Symbol
Study: PMC3765139
